Organism: Homo sapiens
Source: Probes & Drugs

Targets (16):
- GABRA3 (gamma-aminobutyric acid type A receptor subunit alpha3): biochemical pActivity 6.78
- GABRG2 (gamma-aminobutyric acid type A receptor subunit gamma2): biochemical pActivity 6.78
- GABRA4 (gamma-aminobutyric acid type A receptor subunit alpha4): biochemical pActivity 6.78
- GABRQ (gamma-aminobutyric acid type A receptor subunit theta): biochemical pActivity 6.78
- GABRA5 (gamma-aminobutyric acid type A receptor subunit alpha5): biochemical pActivity 6.78
- GABRE (gamma-aminobutyric acid type A receptor subunit epsilon): biochemical pActivity 6.78
- GABRA6 (gamma-aminobutyric acid type A receptor subunit alpha6): biochemical pActivity 6.78
- GABRG3 (gamma-aminobutyric acid type A receptor subunit gamma3): biochemical pActivity 6.78
- GABRG1 (gamma-aminobutyric acid type A receptor subunit gamma1): biochemical pActivity 6.78
- GABRB2 (gamma-aminobutyric acid type A receptor subunit beta2): biochemical pActivity 6.78
- GABRA2 (gamma-aminobutyric acid type A receptor subunit alpha2): biochemical pActivity 6.78
- GABRB1 (gamma-aminobutyric acid type A receptor subunit beta1): biochemical pActivity 6.78
- GABRP (gamma-aminobutyric acid type A receptor subunit pi): biochemical pActivity 6.78
- GABRB3 (gamma-aminobutyric acid type A receptor subunit beta3): biochemical pActivity 6.78
- GABRA1 (gamma-aminobutyric acid type A receptor subunit alpha1): biochemical pActivity 6.78
- GABRD (gamma-aminobutyric acid type A receptor subunit delta): biochemical pActivity 6.78

Compound: PD182972
